C2orf80 (Homo sapiens): relations recorded in curated interaction databases

C2orf80 interacts with PRKD2 (BioGRID) [PMID 30652415].